Organism: Mus musculus
Source: Enrichr library miRTarBase 2017
Set type: experimentally supported targets of a microRNA
Resource: http://mirtarbase.mbc.nctu.edu.tw/

Genes (12):
- Ap1s3 (adaptor-related protein complex AP-1, sigma 3)
- Ciao2a (cytosolic iron-sulfur assembly component 2A)
- Gaa (glucosidase, alpha, acid)
- Gjc3 (gap junction protein, gamma 3)
- Isg20l2 (interferon stimulated exonuclease gene 20-like 2)
- Rmi2 (RecQ mediated genome instability 2)
- Six3 (sine oculis-related homeobox 3)
- Slc18b1 (solute carrier family 18, subfamily B, member 1)
- Ston2 (stonin 2)
- TNFRSF10A
- Zbtb8a (zinc finger and BTB domain containing 8a)
- Zfp488 (zinc finger protein 488)

Gene set: mmu-miR-3109-3p
